X-linked congenital hydrocephalus
Caenorhabditis elegans, Alliance of Genome Resources disease annotations

A congenital hydrocephalus that has material basis in homozygous mutation in the L1CAM gene on chromosome Xq28. Additional features include stenosis of the aqueduct of Sylvius, adducted thumbs, spastic paraparesis and impaired intellectual development.

Identifier: DOID:0070686
Synonyms: HSAS; HSAS1; HYCX; hydrocephalus due to aqueductal stenosis; hydrocephalus due to congenital stenosis of aqueduct of sylvius; hydrocephalus, X-linked
Parent terms: is a congenital hydrocephalus; is a X-linked recessive disease
Evidence codes: IEA electronic annotation

Associated genes (1):
- lad-2 (Ig-like domain-containing protein;Neuroglian): implicated via orthology, IEA based on L1CAM (Hsa), L1cam (Rno)
